# BMPR2 (bone morphogenetic protein receptor type 2)

Organism: Homo sapiens
Source: KEA3, PhosD.All library
Content: substrates predicted by PhosD

Predicted substrates (65):
MYBL1 SHANK2 PRKCB HNRNPR ELAVL1 MYBL2 SIX3 PASK INSR PRKCA GNA12 CHD7 KDM1A TGFBR1 MTA2 ACVR1 MAP3K8 FHL2 MAPK8 BTK ARHGEF12 ZEB2 EPHA8 MOS ERBB4
MOK FHL1 LMX1A TRPC1 MYB ARHGEF1 DNMT1 TEC CSNK1G2 GNA13 BMPR1A MAPK6 ARAF ERBB2 ARHGEF11 MAP3K7 ABL1 HIPK2 LIMS1 TRPS1 MERTK LIMK1 MAP3K5 ARHGEF28 AKAP13
PRKCE NLK LRRK2 TRIB3 ZHX3 RANBP2 ACVR1B BMPR2 ATR CDK7 PRKCD EGFR MTA1 PRKG1 LMO4
